TSPAN2
Homo sapiens, miEAA, miRTarBase mature

microRNAs (24):
- hsa-miR-190a-3p
- hsa-miR-329-3p
- hsa-miR-3924
- hsa-miR-1284
- hsa-miR-1277-5p
- hsa-miR-511-3p
- hsa-let-7f-2-3p
- hsa-miR-223-5p
- hsa-miR-4282
- hsa-miR-5683
- hsa-miR-567
- hsa-miR-3941
- hsa-miR-603
- hsa-miR-6074
- hsa-miR-1185-1-3p
- hsa-miR-297
- hsa-miR-4742-3p
- hsa-miR-452-3p
- hsa-miR-8485
- hsa-miR-4789-5p
- hsa-miR-1185-2-3p
- hsa-miR-362-3p
- hsa-miR-664a-3p
- hsa-miR-5011-5p
